Organism: Aspergillus nidulans FGSC A4
Source: Gene Ontology annotations
Aspect: cellular component
Evidence codes: IBA biological aspect of ancestor

Genes annotated directly (2):
- ANIA_02141 (protein nimU): part of, IBA
- ANIA_04797: part of, IBA

Further genes annotated to more specific terms (1):
ANIA_01906

GO term: nuclear telomere cap complex
A complex of DNA and protein located at the end of a linear chromosome in the nucleus that protects and stabilizes a linear chromosome.
Identifier: GO:0000783
Parent terms: is a telomere cap complex; is a nuclear protein-containing complex
Child terms with annotated genes: shelterin complex (1)
